Organism: Drosophila melanogaster
Source: Alliance of Genome Resources disease annotations
Evidence codes: IEA electronic annotation

Associated genes (1):
- pyd (polychaetoid): implicated via orthology, IEA based on TJP2 (Hsa)

Disease: familial hypercholanemia 1
A steroid inherited metabolic disorder characterized by elevated concentrations of bile acids (usually conjugated), itching, and fat malabsorption, leading to poor overall growth and deficiencies of fat-soluble vitamins that has material basis in homozygous mutation in the TJP2 gene on chromosome 9q21.
Identifier: DOID:0061181
Synonyms: FHCA1
Parent terms: is a autosomal recessive disease; is a Familial Hypercholanemia
